Organism: Danio rerio
Source: FishEnrichr library GO Biological Process 2018
Set type: genes annotated to a Gene Ontology biological process

Genes (53):
- tmed1a (transmembrane p24 trafficking protein 1a)
- trappc6b (trafficking protein particle complex subunit 6B)
- bcap31 (B cell receptor associated protein 31)
- lman2lb (lectin, mannose binding 2 like b)
- atp11a (ATPase phospholipid transporting 11A)
- tmem115 (transmembrane protein 115)
- yif1b (Yip1 interacting factor homolog B (S. cerevisiae))
- kdelr2b (KDEL endoplasmic reticulum protein retention receptor 2b)
- vti1b (vesicle transport through interaction with t-SNAREs 1B)
- sar1b (secretion associated, Ras related GTPase 1B)
- rint1 (RAD50 interactor 1)
- rab30 (RAB30, member RAS oncogene family)
- nsfa (N-ethylmaleimide-sensitive factor a)
- stx5al (syntaxin 5A, like)
- mia3 (MIA SH3 domain ER export factor 3)
- atp8a1 (ATPase phospholipid transporting 8A1)
- cope (COPI coat complex subunit epsilon)
- rab41 (RAB41, member RAS oncogene family)
- trappc6bl (trafficking protein particle complex subunit 6B, like)
- arfgap2 (ARF GTPase activating protein 2)
- trappc10 (trafficking protein particle complex subunit 10)
- ap1m2 (adaptor related protein complex 1 subunit mu 2)
- arf4a (ARF GTPase 4a)
- golga5 (golgin A5)
- zgc:77650 (zgc:77650)
- pitpnm3 (PITPNM family member 3)
- tex261 (testis expressed 261)
- rer1 (retention in endoplasmic reticulum sorting receptor 1)
- vps51 (VPS51 subunit of GARP complex)
- vti1a (vesicle transport through interaction with t-SNAREs 1A)
- tmed1b (transmembrane p24 trafficking protein 1b)
- sec13 (SEC13 homolog, nuclear pore and COPII coat complex component)
- kdelr3 (KDEL endoplasmic reticulum protein retention receptor 3)
- cux1a (cut like homeobox 1a)
- dnajc28 (DnaJ heat shock protein family (Hsp40) member C28)
- scfd1 (sec1 family domain containing 1)
- si:dkey-211e20
- atp11c (ATPase phospholipid transporting 11C (ATP11C blood group))
- copa (coat protein complex I subunit alpha)
- rab43 (RAB43, member RAS oncogene family)
- cux1b (cut like homeobox 1b)
- zgc:101559 (zgc:101559)
- mia2 (MIA SH3 domain ER export factor 2)
- lman1 (lectin, mannose binding 1)
- sec23a (Sec23 homolog A, coat complex II component)
- rab33ba (RAB33B, member RAS oncogene family a)
- si:dkey-27b3
- yif1a (Yip1 interacting factor homolog A (S. cerevisiae))
- nsfb (N-ethylmaleimide-sensitive factor b)
- lman2 (lectin, mannose binding 2)
- sec23b (SEC23 homolog B, coat complex II component)
- arfgap3 (ARF GTPase activating protein 3)
- kdelr2a (KDEL endoplasmic reticulum protein retention receptor 2a)

Set: igf2r
